Therapeutic Target Database, literature-reported target

Drugs by highest clinical status
Investigative: BIX 02188 (inhibitor)

Function: Activation of this pathway appears to play a critical role in protecting cells from stress-induced apoptosis, neuronal survival and cardiac development and angiogenesis. Acts as a scaffold for the formation of a ternary MAP3K2/MAP3K3-MAP3K5-MAPK7 signaling complex.
EC number: EC 2.7.12.2
Class: Kinase
Synonyms: PRKMK5; Mitogen-activatedprotein kinase kinase 5; MKK5; MEK5; MEK 5; MAPKK 5; MAPK/ERK kinase 5; MAP kinase kinase5; MAP kinase kinase 5; Dual specificity mitogen-activated protein kinase kinase 5
Gene: MAP2K5
Target: ERK activator kinase 5 (MAP2K5)
